# CTDSP1

Organism: Homo sapiens
Source: miEAA, miRTarBase mature

microRNAs (35):
hsa-miR-3918 hsa-miR-921 hsa-miR-6127 hsa-miR-4493 hsa-miR-4753-5p hsa-miR-5004-5p hsa-miR-6770-5p hsa-miR-4694-3p hsa-miR-7845-5p hsa-miR-5196-5p hsa-miR-124-3p hsa-miR-661 hsa-miR-6875-5p hsa-miR-522-3p hsa-miR-605-3p hsa-miR-4316 hsa-miR-6834-5p hsa-miR-3126-5p hsa-miR-125b-5p hsa-miR-224-3p hsa-miR-24-3p hsa-miR-939-3p hsa-miR-6847-5p hsa-miR-4717-5p hsa-miR-1294
hsa-miR-6133 hsa-miR-4747-5p hsa-miR-2861 hsa-miR-4510 hsa-miR-3919 hsa-miR-7-5p hsa-miR-128-3p hsa-miR-6129 hsa-miR-6130 hsa-miR-4512
